Organism: Homo sapiens
Source: Harmonizome dataset HMDB Metabolites of Enzymes
Set type: metabolite
Association: protein-metabolite associations by manual literature curation
Measurement: association by literature curation

Genes (34):
APOA1, APOA4, APOA5, APOB, APOC3, APOE, CD36, CEL, CES1, CETP, CPT1A, CPT1B, CPT2, DGAT1, DGAT2, LIPA, LIPC, LIPE, LIPF, LIPG, LPL, MGLL, MOGAT1, MOGAT2, MOGAT3,
MTTP, P4HB, PLB1, PNLIP, PNLIPRP1, PNLIPRP2, PNPLA3, PNPLA4, SLC27A1

Gene set: TG(18:1(9Z)/18:2(9Z,12Z)/20:4(8Z,11Z,14Z,17Z))
Link: http://www.hmdb.ca/metabolites/HMDB50016
